Multi-Core Congenital Myopathy
Homo sapiens, Harmonizome dataset DisGeNET Gene-Disease Associations

Link: https://www.disgenet.org/browser/0/1/0/C0270962
Set type: disease
Association: gene-disease associations curated from genetic association studies
Measurement: genetic association by data aggregation from genome-wide association and other genetic association studies

Genes (16):
TRDN, MYH7, AICDA, LMNA, MEGF10, POMT1, CHKB, POMGNT1, LARGE1, RYR1, TTN, B3GNT1, FKTN, SELENON, FKRP, ITGA7
